# negative regulation of cell proliferation involved in kidney development

Organism: Mus musculus
Source: Gene Ontology annotations
Aspect: biological process
Evidence codes: IMP mutant phenotype

Any process that stops, prevents or reduces the frequency, rate or extent of cell proliferation involved in kidney development.

Genes annotated directly (1):
- Flcn (folliculin): acts upstream of or within, IMP (negatively regulates cell proliferation involved in kidney development) PMID:18182616; IMP (negatively regulates cell proliferation involved in kidney development) PMID:18974783; IMP (negatively regulates cell proliferation involved in kidney development) PMID:19843504; IMP (negatively regulates cell proliferation involved in kidney development) PMID:19850877

Further genes annotated to more specific terms (4):
Ifng, Wt1, Bmp7, Bmp4

Identifier: GO:1901723
Synonyms: down regulation of cell proliferation involved in kidney development; down-regulation of cell proliferation involved in kidney development; downregulation of cell proliferation involved in kidney development
Parent terms: is a negative regulation of cell population proliferation
Regulates: negatively regulates cell proliferation involved in kidney development
Child terms with annotated genes: negative regulation of glomerular mesangial cell proliferation (4)
